Transcription factor: ZNF646 (zinc finger protein 646)
Species: Homo sapiens
Database: ChEA3 tissue library, adipose
Content: genes co-expressed with the factor in samples of this tissue

Co-expressed genes (300):
ZNF324, INTS5, IP6K1, LMTK2, MAP1S, ZNF551, VPS37C, SNAPC2, FOXK2, SLC35D4, UBN1, GBF1, MTHFR, PITPNM1, ZNF689, SLC10A3, XYLT2, REXO1, POLR1A, ZNF653, AC004980.7, UNK, MUTYH, SLC9B2, PHRF1,
GTF3C1, RP11-468E2.2, GRWD1, GRK4, DDI2, DOCK5, TSSK6, MAPK7, GCN1, XPO5, AP5Z1, CGAS, MIGA2, FAM86B3P, CABIN1, USP20, SEC16A, BYSL, DNAJB12, PKD1P1, CTD-3092A11.1, C2orf42, NBAS, SBF1, EPHA1,
STK11, UBE2Q2P16, CALM2P2, NDC80, CAMSAP1, RBBP4P1, SUPT16HP1, ACTR8, ESYT3, ANKRD42, RP11-889L3.1, USP22, HES4, CTSV, H1-2, SIPA1, PHLPP2, CTDP1, ZNF282, NEU3, INTS1, RSU1P1, ARHGEF18, RP11-608O8.2, RAC1P2,
CTC-329H14.1, ACTR5, SHLD2P2, RP11-134E15.2, OTOGL, KRT8P15, ZNF77, RP11-411B6.6, NCKAP5L, WFDC11, TOX4P1, GLRX3P2, RP5-837J1.1, AC012512.1, RP11-490H24.5, CLK3, ABHD17AP4, SCAF1, UBE2HP1, ENPP7P9, RP11-288G3.3, TCAP, DHX37, SP6, LPIN2,
TRRAP, THAP4, KMT5A, SPDYE6, CATSPERH, MYO9B, DPP9, MOV10L1, PGAP6, ZBED4, KDM4B, CLIP2, CBX6, RP11-212P7.1, TMC1, NXF3, DNAJB5P1, FZR1, PLCB3, BSN, TNRC18, RPTOR, HIC1, MEPCE, GTPBP1,
RNF40, CAPN15, MGRN1, FKBP9P1, RP11-958N24.1, ARSK, GOLGA3, AP3D1, GMEB2, URB1, SCRIB, DHX34, SH3GL1, EIF4G1, SPATA31C1, BCS1L, TXLNA, PEX14, DUSP28, CDAN1, PRKDC, IFT140, TMC2, ZXDC, TIGD5,
FTSJ1, MED23, PPP1R37, WDR81, ZNF202, PHAF1, CAPN1, AXIN1, ABL1, KATNIP, CHPF2, CACTIN, NR1H2, RNF216, NLRP12, OSBPL5, FLNB, MAP3K3, AARS2, LTBR, GAK, ZBED6, TRIM11, ZNF516, SNAPC4,
NHSL1, PFKL, ARSB, GPSM1, SLC26A1, FKRP, PLEKHM2, TRIO, MXD4, AGAP3, MOV10, PLEC, PDZK1IP1, SF3B3, MYBBP1A, OGFOD3, RP11-69H7.2, CSNK1G2, TBC1D20, AKIP1, ELL, PI4KA, GATAD2A, EVC2, AP2A1,
SEPTIN9, ZDHHC16, ZC3H7B, RP11-226E21.4, TCF25, PALM2AKAP2, ZNF526, UBASH3B, DDB1, RTEL1-TNFRSF6B, GPN2, KRABD3, FAM229B, RAG1, RBM10, MROH8, E4F1, PCNX3, NOTCH2, CAD, ZNF598, DYNC1H1, DGCR2, PLXNA1, CEP170B,
CTB-50L17.10, LMAN2, GCNT2, HCFC1, RABEP2, GAS2L1, UTP14A, BIVM-ERCC5, EVC, ZNF668, MAPK8IP3, TBC1D31, DOT1L, DGCR5, ZNF8, TMEM130, GNB1L, SLC49A4, DNAJC5, DHX30, FAT1, DNM1P47, TRIM28, CHD7, TECPR2,
CLEC16A, CCDC78, FAAP100, FLNA, POLR3D, YEATS2, HGS, RAI1, TRAPPC8, PHF6, EARS2, PPP6R2, HELZ2, PIEZO1, SCAP, LMBR1, VTI1A, SENP3, OGFR, ABHD11, NACC1, BCKDK, ATAD3B, LLGL1, GNA11,
UPF1, NDOR1, PDCD11, CASTOR2, BCAR1, ZNF28, BLTP2, SLC38A9, FOCAD, PKD1, ZNF8-ERVK3-1, LIMD1, DUSP5, ARHGAP11B, GNL3L, PIAS4, SIPA1L3, PPAN, RAVER1, CDC42BPB, PCDHGA11, TBL3, TRAF7, AL109923.1, ZBTB17
